regulation of growth hormone secretion
Macaca mulatta, Gene Ontology annotations

Any process that modulates the frequency, rate or extent of the regulated release of growth hormone from a cell.

Identifier: GO:0060123
Parent terms: is a regulation of peptide hormone secretion
Regulates: regulates growth hormone secretion
Child terms with annotated genes: positive regulation of growth hormone secretion (1)
Aspect: biological process
Evidence codes: IEA electronic annotation

Genes annotated directly (1):
- CHD7 (chromodomain helicase DNA binding protein 7): involved in, IEA

Further genes annotated to more specific terms (1):
- GHRL (ghrelin and obestatin prepropeptide)
